Filopodium
Homo sapiens, Harmonizome dataset COMPARTMENTS Curated Protein Localization Evidence Scores 2025

Thin, stiff protrusion extended by the leading edge of a motile cell such as a crawling fibroblast or amoeba, or an axonal or dendritic growth cone, or a dendritic shaft. (Gene Ontology, GO_0030175)

Link: http://amigo.geneontology.org/amigo/term/GO:0030175
Set type: cellular component
Association: protein-cellular component associations by integrating evidence from manual literature curation
Measurement: association by literature curation

Genes (69):
FSCN1, ARF6, TBC1D10C, PALM, PODXL, SYNE2, MYO3A, KITLG, BAIAP2, PPP1R9B, NHERF1, CDC42, MSN, GAP43, CIB1, CD302, ARL4C, ANTXR1, SPEF1, ITGB3, SPATA13, MTM1, ABI1, ABI2, RIPOR2,
DAG1, ITGAV, ITGA3, ACTN2, EZR, IQGAP2, MORN4, VASP, MYO5A, RAPGEF3, TUBB3, TOX4, ABITRAM, GPM6A, RDX, SHTN1, UTRN, UNC5C, TM4SF19, FMR1, PDPN, ITGB1, CXADR, MYO1B, DMD,
VIL1, VCAM1, TENM2, FGF13, MYO10, FSCN3, ACTA2, NLGN1, METAP2, TRPV4, NF2, ACTC1, ACTA1, MYO3B, TWF2, ACTG2, TWF1, ERMN, FYCO1
